# Increased Germinal Center B Cell Number MP:0008177

Organism: Mus musculus
Source: Enrichr library MGI Mammalian Phenotype Level 4 2024
Set type: genes associated with a phenotype
Resource: http://www.informatics.jax.org/

Genes (19):
Polb, Arhgef1, Tyrobp, S1pr2, Fcgr2b, Pkn1, Ydjc, THUMPD3-AS1, Tlr7, Ncf2, Il2, Was, Ptpn22, Tnip1, Rgs13, Fam72a, Efhd2, Fasl, Aicda
